Organism: Mus musculus
Source: miEAA, miRTarBase mature

microRNAs (3):
mmu-let-7a-5p mmu-let-7e-5p mmu-miR-125a-5p

microRNA set: Il13
